Phenotype: terminal epithelium of testis
Species: Drosophila melanogaster
Database: FlyBase phenotype annotations (phenotypic class, or the anatomical structure affected)
Description: A columnar epithelium inside the testis basal lamina in the terminal (basal) 10% of the testis.
Identifier: FBbt:00057013
Parent terms: is a cuboidal/columnar epithelium; is a gonadal sheath epithelium; is a male-specific anatomical entity; part of testis sheath

Genes whose perturbation gives this phenotype (1):
- CNT1 (Concentrative nucleoside transporter 1): CNT1<FD> PMID:36105362
